# GO0042581 specific granule

Organism: Homo sapiens
Source: miEAA, miRWalk GO mature

microRNAs (21):
hsa-miR-375-3p, hsa-miR-320a-3p, hsa-miR-92a-3p, hsa-miR-25-3p, hsa-miR-378a-3p, hsa-miR-98-5p, hsa-miR-26b-5p, hsa-miR-155-5p, hsa-miR-16-5p, hsa-miR-484, hsa-miR-335-5p, hsa-miR-122-5p, hsa-miR-124-3p, hsa-miR-1-3p, hsa-miR-22-3p, hsa-miR-1301-3p, hsa-miR-324-3p, hsa-miR-1229-3p, hsa-miR-34a-5p, hsa-let-7b-5p, hsa-miR-7-5p
